# biotin carboxylase activity

Organism: Homo sapiens
Source: Gene Ontology annotations
Aspect: molecular function
Evidence codes: NAS non-traceable author statement

Catalysis of the reaction: ATP + biotin-carboxyl-carrier protein + CO2 = ADP + phosphate + carboxybiotin-carboxyl-carrier protein.

Genes annotated directly (1):
- MCCC1 (methylcrotonyl-CoA carboxylase subunit 1): enables, NAS PMID:22869039

Identifier: GO:0004075
Parent terms: is a ligase activity, forming carbon-nitrogen bonds
